Organism: Homo sapiens
Source: Enrichr library DGIdb Drug Targets 2024
Set type: protein targets of a drug or compound
Resource: https://dgidb.org/

Genes (12):
- G6PD (glucose-6-phosphate dehydrogenase)
- LPL (lipoprotein lipase)
- GFAP (glial fibrillary acidic protein)
- THBS1 (thrombospondin 1)
- PTPRD (protein tyrosine phosphatase receptor type D)
- NR1I2 (nuclear receptor subfamily 1 group I member 2)
- HSPA4 (heat shock protein family A (Hsp70) member 4)
- TGFB1 (transforming growth factor beta 1)
- SLC2A1 (solute carrier family 2 member 1)
- GHRL (ghrelin and obestatin prepropeptide)
- YES1 (YES proto-oncogene 1, Src family tyrosine kinase)
- PPARG (peroxisome proliferator activated receptor gamma)

Set: PIOGLITAZONE
